# somite 2

Organism: Danio rerio
Source: ZFIN single-gene phenotypes, by affected structure or process
Aspect: zebrafish anatomy

Undifferentiated mesodermal component of early trunk segment 2 or metamere, derived from paraxial mesoderm; forms the myotome, sclerotome and perhaps dermatome.

Genes whose perturbation gives this phenotype (7):
- mib1 (MIB E3 ubiquitin protein ligase 1): (increased length) mib1<ta52b/ta52b> ZDB-PUB-100726-2
- dld (deltaD): (increased length) dld<tr233/tr233> ZDB-PUB-100726-2
- stat3 (signal transducer and activator of transcription 3 (acute-phase response factor)): (lateral region has fewer parts of type notochord cell) stat3<stl27/stl27> ZDB-PUB-170222-3; (lateral region has fewer parts of type notochord cell) stat3<stl27> ZDB-PUB-170222-3
- fn1a (fibronectin 1a): (morphology) s843Tg + MO3-fn1a ZDB-PUB-120905-5
- her1 (hairy-related 1): (somite border amorphous) her1<hu2124/hu2124> ZDB-PUB-120702-50
- notch1a (notch receptor 1a): (increased length) notch1a<tp37/tp37> ZDB-PUB-100726-2
- chrd (chordin): (decreased size) chrd<tm84/tm84> ZDB-PUB-970210-8; (decreased size) chrd<tt250/tt250> ZDB-PUB-970210-8

Identifier: ZFA:0000728
Parent terms: is a somite
